Factor: cbp-1 (Protein cbp-1)
Organism: Caenorhabditis elegans
Source: ChIP-Atlas target genes
Method: ChIP-seq peaks within 1 kb of the transcription start site, averaged over public experiments; at most 1,000 genes are listed

Genes ranked by mean peak score (1000):
tasp-1, rnf-113, K01G5.10, C55C3.8, F44E5.4, cls-2, R107.5, nurf-1, tag-340, nhl-2, C26H9A.3, rpl-3, rpn-3, hsp-110, ZK1053.2, C53C11.4, dnj-13, F54D5.9, rpl-35, tent-5, rpl-15, K11H12.8, K11H12.1, cdc-48.1, spcs-3,
K12H4.5, K12H4.3, hsp-1, clec-196, Y41E3.13, set-16, drr-2, hsp-16.41, hsp-16.2, frm-5.2, rpl-18A, cyc-2.1, Y17G9B.5, Y43F8B.2, K12H4.6, iff-2, F54C9.14, cct-8, Y55F3AR.2, C06A1.6, hsp-16.49, hsp-16.11, Y80D4G.2, unc-82, tba-1,
cox-5B, hsp-16.1, rps-3A, ifet-1, trf-2, ftt-2, pck-2, Y57G11C.8, rps-19, hsr-9, hsp-60, Y22D7AL.10, hsp-90, C47E8.4, C47E8.11, rps-28, Y41D4B.4, trap-3, sec-61.B, Y62E10A.3, rpl-12, lin-54, cox-6B, nduc-2, Y71H2AM.20,
serp-1.1, his-68, his-67, alg-5, mtx-1, dnj-12, tos-1, set-21, rpl-7A, Y8A9A.2, bag-1, ska-3, rps-12, Y51B9A.5, cbp-1, puf-9, atat-2, clec-9, F39E9.14, mcrs-1, atp-1, eelo-2, cox-5A, eel-1, zip-2,
tub-2, Y71G12A.5, Y59A8B.24, rab-7, mex-1, W03C9.5, hsp-3, C15H9.5, atx-2, ecps-1, fkb-6, F31D4.2, vps-32.1, icd-1, C56C10.7, Y18D10A.4, mig-5, cct-1, Y39E4B.6, sec-61.G, F32D8.7, F32D8.13, ZC262.7, his-66, his-65,
his-58, his-57, his-47, cyp-31A2, Y62H9A.7, his-62, his-61, vig-1, rps-24, Y87G2A.18, Y87G2A.1, zip-11, sre-47, T07A9.14, epn-1, nhr-47, dnj-19, sms-2, arr-1, npp-8, eef-1G, ctf-4, cct-7, T10B5.4, mrck-1,
eat-16, unc-23, W09C5.12, Y54B9A.1, drap-1, prp-19, emb-1, K10D2.5, srh-246, sti-1, set-26, tsr-2, rpl-37A, ntl-2.1, bop-1, vps-39, rpl-22, ify-1, ubql-1, pdi-3, dpy-23, bet-2, nrde-2, atad-3, wapl-1,
htz-1, mtm-3, fbxa-75, K08D8.6, K08D8.1, ZK1248.17, H41C03.3, pqn-51, K11D12.14, his-48, wip-1, larp-1, mek-5, C37A2.8, ahsa-1, C01G10.7, xbp-1, mog-4, miz-1, T26A8.4, pdtf-1, rpl-11.2, rab-18, par-2, kbp-4,
cnk-1, vps-25, attf-2, F09G2.2, F44E7.5, fbxl-2, abcf-2, T27E9.2, rps-16, mut-15, fib-1, egg-5, ZC506.1, ppm-2, rfc-4, eef-1A.1, ntl-11, unc-85, rps-20, ekl-4, Y61B8B.3, rpl-13A, lias-1, lin-66, let-70,
klc-1, atg-7, F02E9.5, rsp-2, rsp-1, F13C5.2, Y39B6A.43, Y105C5A.1272, Y105C5A.1268, hat-1, M03C11.3, ndk-1, cert-1, ccar-1, mbf-1, nse-4, rsp-6, C33H5.13, egl-30, C53H9.4, Y57G11C.1130, F58D5.5, T24B8.3, vps-60, F41E6.15,
scm-1, sqd-1, supr-1, dnj-28, F09C8.2, his-37, aagr-3, C50F4.6, icd-2, tre-1, dad-1, rpl-7, rab-11.1, sgt-1, btbd-10, mdt-26, ift-43, fut-3, epc-1, Y111B2A.12, fust-1, epg-7, spc-1, unc-112, spat-3,
cdk-7, hil-7, hel-1, C26D10.4, mnk-1, K08F11.1, set-4, T13C5.6, C14F11.7, Y105C5A.1, W02D3.4, W02D3.13, F36A2.7, pqn-59, otub-2, rps-15A, polh-1, crt-1, clec-223, K07C5.3, K07C5.13, kola-3, zfp-3, Y38E10A.24, Y38E10A.22,
cct-6, alh-9, hex-3, fbxb-85, tmie-1, rps-15, F36A2.9, pdhk-2, Y53G8AM.2, wwp-1, imp-2, enpl-1, rpa-2, gpap-1, scpr-1, jtr-1, Y77E11A.7, rsl-24D1, Y25C1A.8, vps-51, lin-35, ndab-2, scpl-3, B0284.3, fau-1,
rpl-39, C26F1.3, vha-8, C17H12.2, spcs-2, mrg-1, trap-2, ile-2, lin-59, mig-38, F40F11.3, top-2, npp-3, klp-6, swsn-7, gpb-1, F44E5.17, eef-2, clsp-1, F17E5.2, srsx-6, tra-3, dld-1, nspg-9, mrps-28,
lin-23, F44E7.4, C04A11.5, his-6, his-5, mdl-1, lin-36, cup-14, ndub-8, sco-1, C01F1.6, rml-4, mec-6, mrps-7, din-1, Y57G11C.3, rpl-41.2, rpl-41.1, gnrr-1, C18B12.4, gsa-1, tba-2, cebp-1, C47B2.2, plrg-1,
lam-1, W03F8.4, rps-10, tmem-39, ddx-17, aip-1, rpl-36A, nuo-1, C09H10.4, cyn-7, bath-36, rbm-39, atg-3, cmtr-1, snt-5, C34C12.8, nra-2, lin-53, Y54G11A.2, swp-1, rpl-23, snr-4, jhdm-1, sto-4, oga-1,
F54F2.6, mrps-21, jmjd-1.2, F29B9.11, pfd-1, F01G4.6, F16B12.6, W06H8.6, thoc-7, rpl-29, B0513.4, gldi-8, rbc-2, ndua-8, Y54F10AM.15, kin-29, vha-1, sqv-3, T02E1.2, hrpr-1, hsp-12.3, F38E11.9, his-32, his-31, glit-1,
dnj-14, wrt-5, pcn-1, malt-1, ceh-38, eif-3.C, npp-18, Y41D4A.6, Y41D4A.4, rpl-14, chmp-7, set-18, his-18, his-17, frpr-13, test-1, sri-5, rsr-1, hmgs-1, F25B4.4, Y47H10A.4, prx-1, mgrn-1, syf-2, K04G7.1,
F53A3.7, nlp-4, mrpl-45, ears-2, Y119D3B.12, uncp-18, F59C6.18, rpl-10a, Y71F9AL.9, vbh-1, mrpl-17, Y54E10A.6, C39B5.2, czw-1, F20D12.12, set-25, tag-115, nhr-48, gmps-1, cap-2, agt-2, F09E5.3, F09E5.8, spd-5, npp-6,
npp-14, cel-1, vhp-1, hrpa-1, sec-61.A, rps-18, mdt-19, apb-1, F07H5.13, rpl-5, col-38, Y71A12B.12, lsm-6, unc-40, npp-7, ztf-7, eef-1A.2, ttc-7, ddp-1, lgg-2, pqn-87, nhr-1, arf-1, his-60, his-59,
rcat-1, F57G12.1, nol-10, cec-5, nra-3, atp-3, F27C1.2, F48A11.4, clc-23, sym-4, B0205.9, unc-108, let-526, cnnm-2, R04E5.9, grk-1, F19C6.2, txdc-9, popl-1, mrps-17, swsn-3, mai-2, mdt-6, Y57E12AL.6, Y57E12AL.1,
F46H5.2, rps-21, ash-2, nosr-1, nbs-1, vha-12, ubc-6, aka-1, toc-1, daf-41, ran-1, ppm-1.A, mif-4, ipla-6, dkc-1, cey-1, evl-14, dcn-1, Y39G8B.2, his-4, his-3, unc-16, ZK1098.12, mekk-3, fbxa-90,
efl-1, eif-3.B, lin-28, sucl-1, klp-13, his-50, his-49, his-28, his-27, K06C4.1, F07B7.8, maa-1, C18D11.3, rpl-31, sac-2, Y1A5A.1, C36E8.6, zip-4, nol-58, gei-4, F54D5.5, B0546.4, twf-2, F48C1.3, lin-7,
Y54G11A.9, Y54G11A.17, elof-1, T28B8.1, prp-8, bath-42, pir-2, pdi-2, ttc-4, cdc-14, C17G10.13, C17G10.1, rps-13, nfx-1, daf-19, H05C05.2, ceh-20, syd-2, T10B5.3, cct-5, atf-7, F25F2.1, clu-1, prp-40, ins-13,
par-5, M117.3, arp-11, cbpl-1, F53C11.5, W01D2.3, unc-76, unc-14, rpl-9, lpd-7, F28C10.3, lin-46, cye-1, R186.8, R186.3, rpl-6, sop-2, imb-3, F21C10.10, B0286.1, F53C3.6, B0348.10, snx-13, snr-1, Y53G8AM.8,
uggt-1, lin-9, micu-1, Y67H2A.2, gex-3, epg-9, algn-5, Y45G5AM.9, pqn-21, ubq-2, frg-1, ZK1010.2, fipr-17, Y48A6B.3, F13H8.2, E01G4.3, tmed-10, citk-1, rpn-9, T06D8.9, ints-8, chd-7, dnj-11, F38A5.2, madd-3,
rpb-3, pas-4, Y53C12A.6, Y23H5B.3, his-44, his-43, his-16, his-15, his-12, his-11, vps-22, C27F2.9, smg-8, wht-3, har-1, K11D2.4, spas-1, F55C5.17, asb-2, tmem-107, rps-26, fzr-1, C43G2.3, sre-23, pdi-6,
rsp-4, ndx-6, cyc-1, hmg-1.2, Y44E3A.1, rab-5, nmat-2, myrf-1, vamp-8, his-54, his-53, his-52, his-51, his-22, his-21, his-20, his-19, mev-1, jun-1, hrpk-1, ced-9, T07C4.12, C16D2.1, toe-4, hsp-70,
F56C9.10, cgh-1, C07H6.9, ife-3, isp-1, islo-1, mfsd-13.1, imb-1, pek-1, his-64, his-63, R04F11.5, R04F11.2, R11A5.6, pkhm-2, ubxn-3, M01F1.9, asic-2, brc-1, mrpl-12, Y39A1A.22, Y39A1A.21, Y39A1A.20, simr-1, atp-2,
C34E10.12, C34E10.10, C06A5.3, unc-115, mau-2, lin-40, lit-1, Y43F8C.3, gsp-2, slrp-1, rab-14, nipi-3, frm-7, adm-2, W05H12.4, C01A2.1, mvk-1, W04C9.6, W04C9.2, sec-24.1, mans-3, mask-1, F18H3.1, sec-15, C28G1.2,
lgg-1, pqn-70, gcy-33, cpr-9, tomm-20, rpb-11, W01G7.4, tag-30, let-92, ech-2, T26E3.4, rpl-18, Y41E3.1, rbr-2, act-2, act-1, rpl-21, C14B9.10, ost-1, seip-1, nbet-1, Y59E9AL.36, nep-26, mdt-22, clpp-1,
rab-19, elk-2, Y62E10A.23, Y62E10A.20, cct-2, B0457.2, tag-294, T09B4.5, C27C12.4, C27C12.1, cct-3, F54A3.6, dnj-9, C05D9.7, ZC13.1, C36B1.9, col-72, C06A6.2, fce-2, Y48G10A.2, F48F5.8, sap-140, usp-3, rps-6, acs-19,
hrpu-1, vps-37, C03A3.2, F33H2.3, ubc-9, F29B9.7, F29B9.5, wdr-23, phb-2, tram-1, C24F3.2, pabp-2, marc-3, vps-72, C17E4.11, pfs-2, agl-1, nsf-1, dhhc-3, adr-1, C14A11.9, dhhc-14, rpl-35A, farl-11, srr-10,
spin-4, rsp-3, clic-1, sld-2, larp-5, rpl-38, mrpl-28, rbg-1, plp-2, rps-23, dpm-3, pqn-20, rplp-2.1, etfm-1, rps-3, apa-2, sna-3, M01E5.4, sas-4, ZK1290.5, F10E9.11, F10E9.10, mak-2, usp-4, pab-2,
lsy-13, gtsf-1, enu-3.1, smrd-1, unc-84, mrpl-15, T13G4.4, nos-3, Y53C12B.1, atf-6, F55A11.6, snrp-40.1, F08G12.3, unc-37, srh-89, F25E5.1, tni-1, calu-1, ubc-25, asp-19, T28B11.1, lmp-1, trap-1, pafo-1, K04B12.2,
rpl-4, B0041.8, twk-5, szy-20, eef-1B.1, aco-2, F20D1.3, C18E9.5, mep-1, dot-1.1, T25D1.3, F08G2.5, ogt-1, snrp-3, crh-2, C02F12.8, Y105E8A.14, smap-1, tass-1, nucb-1, rgs-8.2, cash-1, T03F1.6, F56H9.2, rpsa-1,
rbg-3, B0393.8, his-9, his-26, his-25, his-14, his-13, his-10, set-20, mpk-2, mif-3, F13G3.10, B0353.1, sas-6, Y45F10D.7, srpa-68, srh-16, hmp-1, gtbp-1, glt-3, K08F4.3, tatn-1, fld-1, dnj-29, ndua-2,
pde-6, cfim-2, Y95B8A.6, tim-1, Y75B8A.23, rfp-1, gpa-7, R05D3.8, srh-2, ttll-4, snt-2, rps-29, rgs-8.1, kin-19, rbm-12, Y106G6D.5, msp-78, hut-1, C18B2.4, klp-18, cogc-2, taf-12, snr-2, W08E3.4, npl-4.1,
tiar-1, ZK637.14, lelo-4, C18A3.10, madf-2, Y71G12B.35, irld-1, fbxa-221, acy-1, T09B4.3, gclm-1, npp-12, his-72, T23H2.3, dhs-25, D1005.4, D1005.10, Y54F10BM.9, hyls-1, hpo-9, bra-1, pinn-1, dnsn-1, C24H12.4, met-1,
C43E11.12, efhd-1, lact-4, M05D6.5, Y46E12BL.2, W04A8.6, rga-8, K10C3.4, spk-1, rps-17, rheb-1, B0464.9, lgl-1, gmeb-1, W03F9.1, hst-6, hil-2, siah-1, snb-1, C29F9.8, ufd-3, C05C10.5, ccdc-47, H14E04.2, wrb-1
